Set: 5'-3' exonuclease activity (GO:0008409)
Species: Caenorhabditis elegans
Database: WormEnrichr library Coexpression Predicted GO Molecular Function 2018
Set type: genes predicted for the term from their co-expression with genes already linked to it

Genes (148):
- aap-1 (SH2 domain-containing protein)
- ani-2 (Anillin-like protein 2)
- ani-3 (Anillin-like protein 3)
- apc-1 (Anaphase-promoting complex subunit 1)
- apc-17 (Anaphase-promoting complex subunit 1)
- athp-2 (Bromodomain adjacent to zinc finger domain protein 1A)
- atl-1 (Serine/threonine-protein kinase ATR;non-specific serine/threonine protein kinase)
- atm-1 (Serine/threonine-protein kinase ATM)
- bmk-1 (Kinesin-like protein)
- C17G10.1 (uS12 prolyl 3-hydroxylase)
- cas-2 (C-CAP/cofactor C-like domain-containing protein)
- cdk-11.1 (Cyclin-dependent kinase 11.1)
- cep-1 (Transcription factor cep-1)
- cku-70 (Ku domain-containing protein)
- clk-2 (Telomere length regulation protein clk-2)
- cua-1 (P-type Cu(+) transporter)
- cya-2 (Cyclin-like domain-containing protein)
- cyk-3 (Ubiquitin carboxyl-terminal hydrolase cyk-3)
- dcr-1 (Death-promoting deoxyribonuclease)
- ddb-1 (DNA damage-binding protein 1)
- dhc-1 (Dynein heavy chain, cytoplasmic)
- dna-2 (DNA replication ATP-dependent helicase/nuclease DNA2)
- dog-1 (Helicase ATP-binding domain-containing protein)
- drh-3 (Helicase ATP-binding domain-containing protein)
- drp-1 (Dynamin-1-like protein drp-1)
- ego-1 (RNA-directed RNA polymerase)
- elpc-1 (Elongator complex protein 1)
- eri-1 (3'-5' exonuclease eri-1)
- exo-1 (Exonuclease 1)
- F40F8.11 (NADAR domain-containing protein)
- F52C6.3 (Ubiquitin-like domain-containing protein)
- F55A11.4 (EF-hand domain-containing protein)
- F56D2.2 (RBR-type E3 ubiquitin transferase)
- fan-1 (Fanconi-associated nuclease;Fanconi-associated nuclease 1 homolog)
- fbf-1 (Fem-3 mRNA-binding factor 1)
- fbf-2 (Fem-3 mRNA-binding factor 2)
- fcd-2 (FANCD2)
- fnci-1 (FANCI helical domain-containing protein)
- gcn-2 (Eukaryotic translation initiation factor 2-alpha kinase gcn-2)
- glh-2 (ATP-dependent RNA helicase glh-2)
- glh-3 (ATP-dependent RNA helicase glh-3)
- glp-1 (glp-1/Notch intracellular domain)
- gly-14 (Alpha-1,3-mannosyl-glycoprotein 2-beta-N-acetylglucosaminyltransferase)
- got-2.1 (Aspartate aminotransferase)
- gtf-2H1 (BSD domain-containing protein)
- hda-6 (Histone deacetylase 6;UBP-type domain-containing protein;histone deacetylase)
- hex-4 (beta-N-acetylhexosaminidase)
- him-1 (Structural maintenance of chromosomes protein 1)
- him-6 (RecQ-like DNA helicase blm-1)
- hira-1 (Protein HIRA;Protein HIRA-like C-terminal domain-containing protein)
- hpr-17 (uncharacterized protein)
- icp-1 (Inner centromere protein ARK-binding domain-containing protein)
- ife-5 (Eukaryotic translation initiation factor 4E-5)
- inx-14 (Innexin-14)
- ipla-3 (Phospholipase A(2);phospholipase A2)
- jmjd-1.2 (JmjC domain-containing protein;Lysine-specific demethylase 7 homolog)
- K12D12.5 (RNase H domain-containing protein)
- klp-18 (Kinesin motor domain-containing protein)
- klp-19 (Kinesin-like protein klp-19)
- lars-1 (Leucine--tRNA ligase)
- let-363 (Target of rapamycin homolog)
- let-716 (rRNA biogenesis protein RRP5)
- lex-1 (Tat-binding homolog 7)
- mcm-10 (Protein MCM10 homolog)
- mdt-17 (Mediator of RNA polymerase II transcription subunit 17)
- mes-6 (Polycomb protein mes-6)
- met-2 (Histone-lysine N-methyltransferase met-2)
- mog-1 (putative pre-mRNA-splicing factor ATP-dependent RNA helicase mog-1)
- mog-7 (GCF C-terminal domain-containing protein)
- mre-11 (Double-strand break repair protein mre-11)
- msh-2 (DNA mismatch repair proteins mutS family domain-containing protein)
- msh-5 (MutS protein homolog 5)
- msh-6 (DNA mismatch repair protein)
- mtg-1 (CP-type G domain-containing protein;Mitochondrial GTPase 1)
- mtk-1 (Protein kinase domain-containing protein)
- mtm-1 (Phosphatidylinositol-3,5-bisphosphate 3-phosphatase mtm-1)
- mtr-4 (mRNA transport homolog 4)
- mut-7 (Exonuclease mut-7)
- nfi-1 (Nuclear factor I family protein)
- nkcc-1 (Solute carrier family 12 member 1;Solute carrier family 12 member 9)
- nmy-2 (Myosin-11)
- nol-9 (Polynucleotide 5'-hydroxyl-kinase nol-9)
- npp-10 (Nuclear pore complex protein Nup98)
- npp-14 (Nuclear pore complex protein 14)
- npp-16 (Nuclear pore complex protein npp-16)
- ocrl-1 (Rho-GAP domain-containing protein)
- orc-1 (Origin recognition complex subunit 1)
- parg-1 (Poly(ADP-ribose) glycohydrolase 1;poly(ADP-ribose) glycohydrolase)
- parn-1 (3'-5' exoribonuclease parn-1)
- pash-1 (DRBM domain-containing protein)
- pgap-1 (GPI inositol-deacylase)
- pik-1 (Pelle-like serine/threonine-protein kinase pik-1)
- pms-2 (Mismatch repair endonuclease PMS2)
- pold-1 (DNA polymerase delta catalytic subunit)
- pole-1 (DNA polymerase epsilon catalytic subunit)
- polk-1 (DNA polymerase kappa)
- polq-1 (DNA polymerase theta)
- prde-1 (piRNA biogenesis factor prde-1)
- prg-1 (Piwi-like protein 1)
- puf-8 (PUM-HD domain-containing protein)
- rad-50 (DNA repair protein rad-50;Zinc-hook domain-containing protein)
- rcor-1 (REST corepressor rcor-1)
- rcq-5 (ATP-dependent DNA helicase)
- rde-1 (Piwi domain-containing protein)
- rga-3 (Rho-GAP domain-containing protein)
- rgr-1 (Mediator of RNA polymerase II transcription subunit 14)
- rpb-2 (DNA-directed RNA polymerase II subunit RPB2)
- rpc-1 (DNA-directed RNA polymerase subunit)
- rpn-2 (26S proteasome non-ATPase regulatory subunit 1)
- rrf-3 (RNA-directed RNA polymerase)
- rtel-1 (Regulator of telomere elongation helicase 1 homolog)
- sart-3 (Spliceosome associated factor 3, U4/U6 recycling protein)
- scc-1 (Sister chromatid cohesion protein 1)
- sdha-2 (Succinate dehydrogenase)
- sep-1 (Separin homolog sep-1)
- sin-3 (Paired amphipathic helix protein sin-3)
- sir-2.4 (NAD-dependent protein deacetylase sir-2.4)
- slx-1 (Structure-specific endonuclease subunit SLX1 homolog)
- smgl-2 (ATP-dependent RNA helicase DHX34)
- smrc-1 (SWI/SNF-related matrix-associated actin-dependent regulator of chromatin subfamily A-like protein 1 homolog)
- snpc-1.1 (snRNA-activating protein complex subunit 1)
- spd-2 (Spindle-defective protein 2)
- such-1 (Suppressor of spindle checkpoint defect 1)
- T16G12.6 (Exportin-T)
- tag-124 (putative tRNA pseudouridine synthase tag-124)
- tbcd-1 (Tubulin-specific chaperone D)
- tbck-1 (TBC domain-containing protein kinase-like protein)
- thoc-2 (THO complex subunit 2)
- tim-1 (Protein timeless homolog)
- toe-1 (HEAT repeat-containing protein 1 homolog)
- trm-1 (tRNA (guanine(26)-N(2))-dimethyltransferase)
- trr-1 (Transcription-associated protein 1)
- ubr-1 (E3 ubiquitin-protein ligase ubr-1)
- ubr-4 (UBR-type domain-containing protein)
- vps-16 (Vacuolar protein sorting-associated protein 16 homolog)
- vps-51 (Vacuolar protein sorting-associated protein 51 homolog)
- wago-1 (Argonaute protein wago-1)
- wrn-1 (ATP-dependent helicase wrn-1)
- xpb-1 (General transcription and DNA repair factor IIH helicase/translocase subunit XPB)
- xpf-1 (DNA repair endonuclease XPF)
- xpg-1 (XPG (Xeroderma Pigmentosum group G) DNA repair gene homolog)
- Y17G9B.4 (Peptidyl-prolyl cis-trans isomerase)
- Y48B6A.10 (Protein kinase domain-containing protein)
- Y54E10A.11 (E3 ubiquitin-protein ligase listerin)
- ythc-2 (putative ATP-dependent RNA helicase spindle-E)
- ZK973.1 (S1 motif domain-containing protein)
- znfx-1 (NFX1-type zinc finger-containing protein 1 homolog)
- zyg-9 (Zygote defective protein 9)
